Organism: Gallus gallus
Source: miEAA, miRBase Seed family mature

microRNAs (1):
gga-miR-7455-3p

microRNA set: UUCCCUC
